Organism: Mus musculus
Source: TFLink, small- and large-scale evidence

Targets (285):
1110004F10Rik, 2010109A12Rik, A4galt, Aasdh, Abat, Ablim1, Actr1b, Adcy6, Adgb, Adgrd1, Ak5, Akr1b10, Ank3, Ano6, Apc, Apc2, Arhgef10l, Armc6, Asb1, Atf6, Atf7, Atg16l2, Atp6v1a, Atp8b2, Atpaf2,
Atr, B3gnt8, Baalc, Batf, Bcl2l14, Bltp1, Bscl2, Ca6, Cabp1, Cacng3, Calm1, Calm2, Calm3, Camk2a, Camk2b, Capn5, Carinh, Catsper2, Cbx5, Ccdc12, Ccdc50, Ccni, Cd3d, Cd3g, Cdon,
Celf6, Cenpm, Cert1, Chchd3, Chmp3, Chrna9, Chst3, Clip3, Cntfr, Cryba4, Csgalnact2, Csrnp2, Cstb, Ctnnb1, Daglb, Dctn6, Ddit3, Ddrgk1, Dgat1, Dhh, Dmrta1, Dock2, Eeig2, Efr3a, Eif2b5,
Eif3f, Elavl4, Emid1, Etv1, Ext1, Fam149a, Fam229a, Fasn, Fcnb, Fgd6, Fgfr4, Filip1, Fmo3, Folr1, Foxp4, Gabarap, Gadd45b, Gfm2, Gid4, Gipc2, Gkn3, Gls, Gm20721, Gm49486, Gm9996,
Gnb1, Golm2, Grcc10, Gria2, Grid2ip, Gtf3c6, Gucd1, H2ac11, H2ac13, H2ac15, H2ac22, H2ac23, H2ac4, H2ac6, H2ac7, H2ac8, H2bc18, H2bc4, H3-3a, H4c1, Hist1h2ap, Hk1, Hnrnpa1, Hoxc4, Hsd17b14,
Hsd3b3, Icam2, Ier5, Igfbp4, Insyn2b, Ipo8, Itgb1bp2, Junb, Kcnip4, Klhdc2, Krt86, Lgmn, Lmna, Lrrc8d, Lsp1, Mamstr, Manba, Marcks, Mbnl1, Mest, Mgat1, Mia2, Mideas, Mob1a, Mrm1,
Mtmr11, Mylip, Myo18b, Myt1l, Nat10, Nfix, Ninj2, Nkx2-6, Nt5c, Nubp2, Nupr1, Nyap1, Nynrin, Or2w3, Or4x11, Oser1, Otos, Otx1, Pacc1, Paip1, Pak1, Paqr5, Pax6, Pbx1, Pcbp1,
Pcdh17, Pcsk6, Pde10a, Pde2a, Pde4b, Pdia3, Per3, Phldb1, Phox2a, Pick1, Pla2g3, Plec, Pnkd, Polk, Polr2a, Ppfia2, Ppp4r1, Prcd, Preb, Prim2, Prima1, Prmt9, Prn, Prnp, Psip1,
Psmd5, Ptges3, Ptms, Pttg1ip, Rab13, Rabgap1l, Ralgps1, Rapgef2, Rdm1, Relt, Rimbp2, Rnf146, Rps27, Saal1, Sap30, Saxo2, Saxo6, Scml4, Scyl3, Sec61a1, Septin9, Sh3bgrl2, Slc18a2, Slc22a16, Slc29a1,
Slc38a2, Slc6a15, Snrpd3, Sntg1, Socs2, Sparcl1, Spata20, Spsb3, Spty2d1, Srsf7, Ssc5d, Sspo, Stra6, Sugp2, Sv2c, Syf2, Taf13, Taldo1, Tcf4, Tcte2, Tdrd5, Tex10, Tex14, Tex261, Tgfb2,
Tgoln1, Thra, Timeless, Timm29, Tmcc3, Tmeff2, Tmem164, Tmem19, Tmprss9, Tshz2, Tspan15, Ttc39d, Tti2, Tyro3, Ubap2l, Ubd, Uchl5, Ufsp2, Unc13a, Unc93b1, Vegfa, Vgf, Vmp1, Wdpcp, Wnt5a,
Ywhaz, Zbtb7c, Zdhhc8, Zfand5, Zfas1, Zfp180, Zfp345, Zfp948, Znfx1, Zranb2

Transcription factor: Nacc1 (nucleus accumbens associated 1, BEN and BTB (POZ) domain containing)
